# Swi5-Sfr1 complex

Organism: Canis lupus familiaris
Source: Gene Ontology annotations
Aspect: cellular component
Evidence codes: IBA biological aspect of ancestor; IEA electronic annotation

A conserved DNA recombinase mediator complex that contains two Swi5 monomers and one Sfr1 monomer in Schizosaccharomyces, or orthologs thereof (e.g. Sae3p and Mei5p in Saccharomyces).

Genes annotated directly (2):
- SWI5 (SWI5 homologous recombination repair protein): part of, IBA; IEA
- SFR1 (SWI5 dependent homologous recombination repair protein 1): part of, IEA; IBA

Identifier: GO:0032798
Synonyms: Sae3-Mei5 complex
Parent terms: is a DNA recombinase mediator complex; is a nuclear protein-containing complex; part of nuclear chromosome; part of chromatin
